Organism: Aspergillus nidulans FGSC A4
Source: Gene Ontology annotations
Aspect: molecular function
Evidence codes: IBA biological aspect of ancestor; IEA electronic annotation

Genes annotated directly (2):
- ANIA_00705: enables, IBA; IEA
- ANIA_10393: enables, IBA; IEA

GO term: isoleucine-tRNA ligase activity
Catalysis of the reaction: L-isoleucine + ATP + tRNA(Ile) = L-isoleucyl-tRNA(Ile) + AMP + diphosphate + 2 H+.
Identifier: GO:0004822
Synonyms: isoleucyl-tRNA synthetase activity
Parent terms: is a aminoacyl-tRNA ligase activity
